hereditary intestinal polyposis
Homo sapiens, GenCC gene-disease validity submissions

Identifier: MONDO:0018188

Genes (1):
- GREM1 (gremlin 1, DAN family BMP antagonist): moderate (autosomal dominant, PanelApp Australia) PMID:21128281 PMID:22561515
